Cluster3, Embryonic stem cells
Homo sapiens, singleCellBase

Subtypes: C2
Papers: Cerebral organoids at the air_liquid interface generate diverse nerve tracts with functional output
Tissue: Embryonic stem cells

Markers, PMID 30886407 (6):
- NRN1 (neuritin 1)
- FAM107A (family with sequence similarity 107 member A)
- EOMES (eomesodermin)
- SATB2 (SATB homeobox 2)
- GFAP (glial fibrillary acidic protein)
- L1CAM (L1 cell adhesion molecule)
